# protein transport within extracellular region

Organism: Sus scrofa
Source: Gene Ontology annotations
Aspect: biological process
Evidence codes: IEA electronic annotation

The directed movement of proteins in the extracellular region, by means of some agent such as a transporter or pore.

Genes annotated directly (1):
- AFM (afamin): involved in, IEA

Identifier: GO:0071693
Parent terms: is a protein transport; is a establishment of protein localization to extracellular region; is a protein localization to extracellular region
